Disease: Cockayne syndrome B
Species: Mus musculus
Database: Alliance of Genome Resources disease annotations
Description: A Cockayne syndrome that is characterized by severe physical and mental retardation, microcephaly, progressive neurologic and retinal degeneration, skeletal abnormalities, gait defects, and sun sensitivity with no increased frequency of cancer, and that has material basis in homozygous or compound heterozygous mutation in the gene encoding the group 6 excision repair cross-complementing protein on chromosome 10q11.
Identifier: DOID:0080908
Synonyms: Cockayne syndrome 2; COCKAYNE SYNDROME TYPE 2; Cockayne syndrome type B; Cockayne syndrome type II; CSB; group B Cockayne syndrome
Parent terms: is a Cockayne syndrome
Evidence codes: IEA electronic annotation

Associated genes (1):
- Ercc6 (excision repair cross-complementing rodent repair deficiency, complementation group 6): implicated via orthology, IEA based on ERCC6 (Hsa), Ercc6 (Rno), RAD26 (Sce)
